# Basal plate, Brain

Organism: Mus musculus
Source: singleCellBase
Tissue: Brain

Markers, PMID 30872278 (7):
Foxa2, Ntn1, Spon1, Fgfbp3, Ednrb, Shh, Id3

Markers, PMID 30872278 (35):
Aldh1l1, Bcas1, Cdc42ep3, Corin, Cthrc1, Dmrta2, Dok5, E130114P18Rik, Enpp2, Fabp7, Fgfbp3, Foxa2, H, Hpgd, Limch1, Lmx1a, Lrrn1, Mims2, Ndrg2, Npl, Ntn1, P4ha3, Pak3, Pcdh8, Rgma,
S100a10, Scrn1, Serpine2, Shh, Shisa3, Slit1, Spon1, Sulf1, Sulf2, Tacr1

Papers: Defining developmental diversification of diencephalon neurons through single cell gene expression profiling
